ZXDC
Homo sapiens, miEAA, miRTarBase mature

microRNAs (3):
hsa-miR-181b-5p, hsa-miR-192-5p, hsa-miR-218-5p
